Organism: Macaca mulatta
Source: Gene Ontology annotations
Aspect: biological process
Evidence codes: IBA biological aspect of ancestor; IEA electronic annotation; ISS sequence or structural similarity

Genes annotated directly (5):
- AKIRIN1 (akirin 1): involved in, IBA; IEA
- CMKLR1 (chemerin chemokine-like receptor 1): involved in, IBA; IEA
- TNFSF18 (TNF superfamily member 18): involved in, IBA
- MSTN (myostatin): involved in, IEA; ISS
- CXCL17 (C-X-C motif chemokine ligand 17): involved in, IBA; IEA

Genes annotated directly: involved in, IEA (9):
- C3AR1 (complement C3a receptor 1)
- MDK (midkine)
- MAPK1 (mitogen-activated protein kinase 1)
- TRPV4 (transient receptor potential cation channel subfamily V member 4)
- C5AR1 (complement C5a receptor 1)
- CSF1 (colony stimulating factor 1)
- MAPK3 (mitogen-activated protein kinase 3)
- CCL5 (C-C motif chemokine ligand 5)
- RARRES2 (retinoic acid receptor responder 2)

GO term: positive regulation of macrophage chemotaxis
Any process that increases the rate, frequency or extent of macrophage chemotaxis. Macrophage chemotaxis is the movement of a macrophage in response to an external stimulus.
Identifier: GO:0010759
Parent terms: is a positive regulation of leukocyte chemotaxis; is a regulation of macrophage chemotaxis; is a regulation of granulocyte chemotaxis; is a positive regulation of macrophage migration
Regulates: positively regulates macrophage chemotaxis
